H3K4me1_embryonic fibroblast_mm9_1 (part 2 of 4)
Mus musculus (genes given as human orthologs), Harmonizome dataset ENCODE Histone Modification Site Profiles

Set type: histone modification site profile
Association: gene-histone modification site profile associations by modification of histone near gene in cell line
Measurement: histone DNA-binding by ChIP-seq

Genes, continued:
CAMSAP1, MIA2, LGI2, MT4, SLC27A1, LYRM1, ARHGEF39, BLNK, MTX1, EHHADH, STK10, MIR431, PAN2, ALDH16A1, IL12B, SACK1D, TDRD6, MIR212, LSG1, IFI35, MIR1306, ADCY5, OTX1, TNFSF13, TJP1,
ADGRA3, GZMH, CLN3, ELMOD3, SF3B3, PHTF1, NPPA, SEPTIN10, CDC34, SEC11A, GCNT3, ADGRG6, FAM43A, SUPV3L1, TIGD3, ABCA7, RPS6, SLC7A6OS, KDELR3, NKAIN1, PAXIP1, ATP5MC1, SYT14, ARHGEF37, TLL2,
MMP3, FGFR2, MBTD1, SH2B2, ABCA3, KRT8, CDRT4, DLD, FAHD1, C6orf62, HAS3, EMILIN3, ANTXR2, NKX2-5, CPT2, POM121, ARHGAP27, DDR2, NUS1, ACTR6, GSTT2, TNS2, IRX2, NDUFAF4, SLC17A7,
BEX3, HNRNPUL1, PSMD13, BDKRB1, SLC44A2, DDX10, ARHGEF5, SSBP4, PLAGL1, LYAR, GABPA, CNPY3, ARL3, GIMAP8, PIGL, PRICKLE2, TELO2, STK25, ASCC2, CTF1, SMIM5, NTM, SNHG4, SLC7A11, SYT13,
H4C11, RNF144A, FSD1L, SLIT3, PIAS4, COA5, MAX, ARF5, CDK5RAP1, L3MBTL3, KCNS2, GATC, PTPN7, MED26, PWP2, ACTG2, CTTNBP2, AIFM2, ERRFI1, CYBC1, NMNAT3, MATCAP2, PTTG1IP, IFITM10, RPL19,
JAKMIP3, ROMO1, C2orf81, CYP26A1, L3MBTL1, SUGP2, CAPN10, PFDN5, STX18, CD28, NHERF4, TBX6, OSMR, NKAIN2, DKKL1, ABCB1, ENTHD1, LYPLAL1, SDHC, ST6GALNAC2, CACNA2D1, HARBI1, DDA1, CD72, SNF8,
ATP13A3, AAMDC, LYN, JOSD2, DALRD3, NME2, BACC1, GPX3, RAB3D, CBLN3, SRPK1, CDK6, SFTA2, PINX1, SLCO2A1, CNTN2, OSBP, RNF25, ABCC1, CYFIP2, DTX2, SPRR1A, SYNJ2, KHSRP, RORA,
RANBP10, TIMP1, PTPN21, CHST2, KATNAL2, LMAN1, PRMT5, NELFE, KIF16B, SLC9B2, RIN3, ENDOV, CEP76, GAD1, PAQR8, SHANK3, MIR574, CENPM, PTPN12, FRMD4B, SKOR1, BEND7, BIRC5, CLDN6, FAM78B,
SLC16A1, DGKA, ITGA2B, AMDHD1, NTN4, METTL3, BCAS2, SCP2, GUCY2EP, MGAT2, FAM135B, HEPACAM, RCOR3, PYGO2, PDLIM1, NIP7, IRF1, EPN3, SMARCE1, TMEM109, SPIRE2, ATAT1, COG8, PARD3, IGDCC3,
PLXNB1, LPIN1, CBLC, MSRA, ATP6V1D, POLR1C, LHX6, BRAP, DAGLB, DMPK, DCLK3, CRBN, PTGR2, KRTAP4-2, DBN1, CENPA, SRSF9, NDOR1, INHBB, PSMD5, NCBP2, DBI, TMEM38A, CIC, EIF4A2,
DGAT2, SULF2, JUNB, SDHB, ARL11, NAV3, PACSIN1, TIMM21, CCDC127, KATNA1, MMS19, S100A5, MED19, PFDN2, RAD1, DNAJA4, TMEM175, GTF2A2, RNFT2, MRPL53, LARS1, LOC100505767, MYL6, CCDC14, CAMKK2,
AXIN1, MLH3, PLAAT3, CYLD, DNAI7, PCDHGB3, ADGRG5, ADD1, PPM1B, ETAA1, FLT3, SPATA7, KRT7, SPEF1, PIGQ, IFI27L1, POLR1E, HMBS, MIR1249, EXOC6B, SLC39A12, KLRG2, SLC25A42, GALK1, SERPINE1,
QSOX2, DNAAF11, GLTP, HOXB9, PTPRZ1, GHSR, ABCD2, CDH13, ATP8A2, POU4F3, HTR7, EMC9, SNURF, TATDN1, H2AC11, DPCD, JPT1, SLC44A4, MDK, DHRS9, GZMK, PTDSS2, ARHGEF3, KCNA4, PODXL,
MIR206, RFNG, GIPC2, SOHLH1, GGACT, ADAM15, ACSL5, RRM1, PARP6, REXO2, TGFB1, BRSK1, ODAD3, MFN2, ARIH1, DYNC2LI1, DAPP1, SLC22A5, C2CD4B, TM4SF19, AMPD3, HACD4, NKAPL, PRDM1, CLRN1,
SOD3, SPINK8, ATCAY, OTUB2, CAMKV, FAM229A, POLR3A, NALCN, DNAJC12, MIR149, SEMA7A, CSNK2A2, RHOJ, ICAM4, MIR193B, GNAI2, TMEM179B, PHLDA1, SPRED3, CPAP, ATG2A, MIR1199, HABP4, KHDRBS3, L3MBTL4,
GPATCH4, TCAIM, SETD2, P2RX2, PEPD, MZT1, ADGRB1, AMIGO3, BRD10, TSLIG3B, ABT1, NPHP4, IFRD1, ETL4, MNS1, SAMTOR, LTB, STAU1, SCAF11, LGI1, MIR301A, PDE5A, NTN5, CYP2U1, MRPS34,
CFAP100, TMEM131L, HNRNPF, TMEM42, HSF4, NKAP, GSDME, RNASE4, NUMBL, CENPN, RABGGTA, RAB3C, EIF1, ORC5, TLCD1, GOLGA7, CEBPB, CLSTN2, REPIN1, CANT1, NIPA1, TNIP1, NGLY1, CDADC1, SUOX,
NKIRAS2, STAB1, CSMD3, HPF1, GTPBP4, KRI1, CSNK1G1, LYZL4, EIF3C, LAMB3, SLC4A1AP, MYBPC2, GPR137C, EIF5, CTDSPL, MIR138-2, CRISPLD2, MALAT1, H1-1, PPP1R9B, DNTTIP1, DCP1B, COPS3, KCNH1, CLMB,
METTL18, SEMA3F, MPPED2, MTMR11, SMIM13, HSPG2, SRD5A1, ADAT2, NARF, CDKL3, BICDL1, RIOX1, ATG13, RRM2, CRTC2, DUSP14, SEC11C, GLOD4, CTSW, CLCC1, HRC, HSP90AA1, NPY, MIR412, GNAS,
MTARC2, PTS, DUOXA2, FGF19, MMP8, NLGN1, POLR1A, SPNS2, NFIX, FANCE, CSPG4, SUPT16H, ST7, CARM1, SPARC, TMED4, GPR62, BCL2L11, RNASEL, SNCB, NF1, PIEZO2, MIR1251, CLDN1, POU2AF3,
ARB2A, ASPN, FAM120B, EDIL3, KTN1, PDPN, AKAP12, COL27A1, IRX6, CASZ1, RARA, TEKT5, RWDD4, LRATD2, SOCS1, CPE, NUFIP1, DIO3, BBLN, TMEM192, SPPL2A, SIN3B, DGKG, RIC1, FKBP14,
GINS3, P4HA2, CNTNAP1, CHRM1, SUV39H2, ORC1, FUBP3, SPON1, OSBPL10, NCAPH, MSLN, SYT4, TMEM198, COL10A1, SNORD72, CRTC1, DNAJB4, MORC4, MIR125A, DDX46, MIR3960, OSBPL2, PLAT, SYT10, KCTD14,
INO80E, MLLT1, PRSS8, CPNE8, P2RY6, NUB1, NOVA1, LLGL1, KCNA3, SNX4, PECAM1, DDX59, CLDN25, FKBP11, HSPB2, DGKD, ATP1A3, TNFSF13B, SEM1, AKAP9, ROBO2, NDE1, C1R, NHSL2, GXYLT1,
PLEKHA4, SWT1, LPCAT2, LMF1, PRELID3A, ATP5MJ, CRY2, ALYREF, NCS1, DIDO1, RIIAD1, RAB36, CDH12, IBTK, PHLDA3, RAP1GAP, RERE, HAGHL, OBI1, NDST4, FOXK2, CELA1, PEA15, BNIP1, SRBD1,
EIF2A, MSL3B, DNAJB1, KANSL3, COLEC10, MIR665, NEUROD2, EXTL3, GNB1, HIBCH, ITPRIPL2, MRPL28, GRHPR, DQX1, LCMT1, PPP3CB, RAP1A, APCDD1, PLS3, MAP6, CLMP, SH3BGRL3, MYH3, ISG15, PLEKHD1,
GULP1, PIGV, MYO1C, SEC16B, NCKAP5, COL11A1, NDUFA7, SNORA2B, FBLN7, RNF8, PFN4, OCLN, MTFR1L, CNKSR1, MBTPS1, IL20RA, DGUOK, APOBEC2, SLC6A5, CTR9, SLC17A8, IL22RA1, GSS, JPH4, MAB21L3,
PRDM2, LLGL2, TMEM178A, CAV1, ARHGAP30, TIA1, CD81, CFAP45, CEBPA, ELAPOR1, CFAP126, DUOX2, NFKB1, ASB15, RPS12, MTHFSD, LEPR, ANKRD60, RILPL1, SMU1, JHY, IRX1, FHDC1, PARP16, DRG2,
ANKRD13A, EIF4ENIF1, DHX58, SUB1, OVCA2, OVOL1, SDE2, PPP1R3F, SLC25A21, STXBP4, MIR215, PBX4, ARMC9, FBXO3, OGN, SYNPO2, HMX1, CNOT8, SLC6A12, RECQL5, WHRN, INCA1, WASHC4, TLR5, MEN1,
TBCK, FSAF1, RIPOR3, KRT83, KPRP, MANF, OTUD6B, SFXN1, GALT, ACOT7, RAD51B, CDH2, PPFIA3, TMX4, SLC26A2, MCUR1, NIBAN2, ATF6B, ACTR1B, PITHD1, SAMD14, ELOVL1, BCL10, HYI, SSX2IP,
COL18A1, PRSS56, NDUFS6, DEDD, BUB1, RPRML, AATF, GZF1, CDS2, PHC1, RIPK2, MERTK, MIF, MPDU1, TLNRD1, MRPS26, ATP1A2, S100A2, H2AC4, B3GNT7, PDE1B, SLC4A4, DNMBP, ENTPD1, PPFIBP1,
DUSP19, SLIT2, NPHP3, NEK2, PTPA, IGFLR1, BRINP1, TMEM106B, G6PC3, MIR34C, PRKG1, PRR3, ARNT, SLC67A2, CAPZB, MIR375, RABEP1, MIR137, LRRC3, LARP7, HTRA1, CCNJL, RNF113A, ATAD1, RAB22A,
LRAT, RASSF10, MRPL30, PYROXD1, SLC15A3, DCP2, GRM4, RUVBL1, FUT2BP, PDXP, GPALPP1, RNF157, ACP6, CHST5, PAQR4, LYPD8, CLBA1, PGM5, PKHD1, KCNAB2, MID1, BCO2, MPLKIP, GALNT7, CUTC,
DPH7, GPN1, DNAH2, PIGK, PPM1K, MYCL, FGD6, DOCK8, RNF24, TEDC2, PCM1, MNMIP1, SLC34A2, EPM2AIP1, CGREF1, NSF, PHIP, COX6B2, DYRK1B, GJA5, PPM1H, MIR483, CAST, ANKRD45, HELT,
CHID1, RC3H2, CHD3, PEDS1, PLEKHA1, NRF1, PRDM16, NIPAL2, DNM3, PKD1, RSPO3, CCDC69, RAB5IF, PLEKHA8, CACNB1, CLDN20, CFB, MLXIP, CDC42EP4, SNX11, BCL7B, SMIM8, AIRN, B3GALT2, ITGA3,
NPAS1, TMEM43, SLC16A13, NDUFB11, ITGB1, ATXN1, TBX1, BCL7C, TBX20, GFRA2, MAP4K2, RNH1, TMEM39B, HAPLN3, PHLDB2, VPS35L, NBN, RNF130, DIO2, PDZD8, MVK, NEFL, TMEFF2, ENTREP2, CHCT1,
CCT8, ADA, SEC22A, TM9SF2, LXN, TGFBRAP1, PJA2, SLC35D3, GSTA5, BRINP3, MAST3, SH3BP4, TM9SF3, RPL22, LRCH4, POLR3GL, ALKBH8, CDPF1, OR10C1, DDIT4, PPM1G, MAP4K5, CABP7, HIVEP1, TMA7,
RNF168, EPB41L3, FKBP15, CRKL, NDUFS5, MAST1, PXDN, GCHFR, TBC1D22B, CCDC126, DAAM1, R3HDML, OXR1, TMOD3, CCNA1, NFYB, SEC24D, SNORD47, CDH8, MMRN2, GNAZ, TEAD1, LTAP1, DCLK2, GOLPH3,
UTP25, GTF3C4, KIF1A, EZH2, C1orf116, HRH1, ARSG, CLK2, CYP39A1, ACD, CHST13, GCFC2, FAM156A, TLE5, GRIN2B, SACS, GMPR2, RNF187, LRRC10B, ROCK2, DRAM1, ATP1B1, PCDHGC3, TENT5C, PIGB,
MIR92A1, CHEK1, KCNJ6, MIR24-1, HYAL3, AREG, KRT20, SSTR5, PLEKHH3, DDOST, THBS3, APMAP, IPO13, CD27, PLEKHG4, FBLL1, LATS1, ARL4A, AGRN, CNNM3, HSPA12A, MARCHF8, OXNAD1, KHK, TFF3,
MYRIP, PRSS22, LMBR1L, TKFC, IRF7, RIC8B, PPP3R1, FGL1, TMEM158, NRTN, PDE4B, KSR2, TMEM266, SLC6A3, ATF7, CYC1, HOXC9, MIR146B, GRM2, ALDH3B1, SND1, SUCLA2, NFU1, CALML4, SMG1,
ARHGEF11, NCOA7, NIBAN3, CBFA2T2, SLC25A25, TBL1X, CENPV, HPS4, TMEM101, CD109, CSNK2B, RHBDL1, FBXO38, RPS6KA1, COL6A3, KNG1, TNFAIP2, TMEM231, PPP1CA, LRRC61, CIT, MED8, NPTXR, SLC17A4, CXCL5,
BLOC1S5, ACO1, BAG6, HFE, MIR194-2, RPS4Y2, PHLPP1, CDKAL1, SDF2, AKAP11, PMPCB, SNORA64, GRIK5, RAN, NLE1, SUSD4, GGA2, PKD2L2, IRX3, PWWP2A, FBXW11, RBM19, HINT2, COX4I1, SNORD38A,
COMMD10, NPR3, SLC4A8, TMSB10, MGAT5B, CNOT12, GRIN2A, PIK3C2G, NENF, CDC42EP1, GABARAP, NUDCD1, GPR21, PGGHG, RNF169, ORAI1, NXPH1, SYNGR4, ATP6V0A2, MCRIP2, VMA22, CPEB3, ADGRV1, GUCY1B1, RASSF6,
NUDT13, TFDP1, CRIPT, TCF15, ARAP2, ST8SIA5, ATRNL1, PPL, SNRNP27, DNM2, LOC102723545, PWP1, BTN1A1, MAP1A, ASIC2, MYLK2, PMAIP1, MAP3K11, RDX, PLXNA3, RARRES2, CNST, GNG11, KARS1, ELF1,
FAM50A, MCMBP, PLCG1, PRAF2, RNF14, DOK3, SMARCC1, GNB5, TMOD4, CFAP276, G6PD, GID4, PPIL1, SKA1, MIR129-1, GABBR2, RPS16, MCOLN1, AMDHD2, MSGN1, ARHGAP23, LRP5, NUP62, ANKK1, AFAP1L2,
MAPDA, RPS28, TERF2IP, CEP128, GLIPR1, NTSR1, DHX38, TBC1D24, ORAI3, TNNI1, MYO18A, ARMCX4, TERT, ADAMTS18, NOTCH4, SPATS1, TBPL1, AJM1, STOX2, NELFA, TANGO6, CDC16, NDUFA13, SIPA1L1, NFKB2,
SASS6, RAB3GAP2, HEXIM2, MAB21L2, RPUSD2, NWD1, EDN2, LIAT1, POMK, AGFG2, MT3, COG3, NFIC, RELA, PRR5, HNRNPR, C11orf65, KRT80, PYCR2, CDC26, FNIP1, MMP28, AP3B2, SYK, POLH,
C2orf80, C6orf89, RNGTT, BTN2A2, OTULIN, OMA1, BEND3, SLC41A3, NACA, FITM2, TAP1, MAP3K7, CCDC117, GRIPAP1, MVB12A, PCDHGC4, EEF1B2, FOXJ2, INTS15, MYO9A, GPR183, MYH7, HDDC2, LOC100507656, IPCEF1,
PLAAT1, HOXA2, NAA15, HDDC3, NEUROD1, B4GALT5, IRAK3, OR5C1, ASPSCR1, PURA, EAPP, AKAP8L, SCNN1G, PRMT2IP, RPL4, GLDN, EHMT1, SERINC5, MTA2, POFUT3, MEX3C, ATOSA, GFRA4, SDK2, KCTD2,
BMP4, CRAT, CTBP2, PDP1, CAMSAP2, FOXRED1, CNPPD1, ANKRD55, RPUSD4, LYNX1, CLTB, ABRAXAS2, ENPP7, PGM2L1, FANCG, SMG6, CSNK1D, AP2B1, NR2E1, CYB561A3, ANKRD34A, ACTR2, EIF2AK1, BTBD2, NTF4,
SIVA1, CCSER1, MCM3, TAF6, MON2, RASSF2, DNM3OS, GGA3, WHR1, AKAP8, ENTPD3, SELENOV, PTGIR, MUC20, NFRKB, CHRNA10, AKT3, CHMP4C, SNORA75, PNKD, PLOD2, ADCY6, KIAA1191, RABAC1, LRP3,
RTN4RL2, TIMP2, HADH, BNIP3, RASAL1, COX6C, SORCS2, C12orf43, CLCN7, FAAP20, SH3BP5L, TIMM17A, CPN2, NRBF2, KLHDC10, EDNRA, KIAA0513, PMPCA, EXOSC7, MRAS, RFC5, GLI3, HOXA5, CCDC38, EXOG,
GDF6, CALHM2, CCDC85A, TMEM132E, PRICKLE1, ATP6V1C1, MIR337, RHOBTB2, P3H2, KCTD20, P2RX6, CPN1, BOLL, KMT5C, ESRP1, MIR18B, IKZF1, ARL15, C1orf105, SLC16A4, KCTD13, PMEL, RNF44, MIR20B, ANGPT1,
PLPP1, CEBPG, SNORA24, CORO1A, ANGPTL1, RMDN2, MFSD6L, BDH2, TLE6, NAPG, TNS1, KDM4D, PRKAG3, EYA3, CRYL1, MMACHC, STX4, SLC19A1, HLTF, S100PBP, H3-3A, STX1B, ATP5F1B, RAPGEF3, ASTN2,
ABCD1, FOXC1, HSD17B11, KCTD18, TM6SF1, MBD1, CIRSR, PSMC3IP, TMEM95, TFPI2, HBS1L, ANKS6, AHCY, GLB1, CLDN3, FSTL3, CYTH1, FAM184B, DENND2A, LHFPL6, DNASE2, LMNB1, CPA6, SYPL2, DCAF17,
KRT75, MYB, KIF13B, HOXB4, CH25H, ALS2CL, HS2ST1, EP400, KIAA0319, EDEM1, HAUS2, FHIP2A, DDAH1, RSPO4, GABPB1, GPC3, TNC, FN3K, MYO6, KCNK5, C19orf25, RPP14, NCBP1, CCL7, ADH5,
SLC22A4, ENY2, LMTK3, ABHD3, SPTLC1, PDZD9, MRPL24, STRAP, KIF2C, MMD, PCK2, SRC, KRT13, RNF126, FREM1, ELOVL4, ATP11C, BRD4, MAL, SUSD6, DLGAP3, ECM1, RPA3, SLC36A1, DCTN3,
POGZ, TAPBPL, HIKESHI, SLC35B4, HTATSF1, HUS1B, TNNC1, NAPRT, RPS10, NTF3, TMEM98, EME2, DHRS3, POFUT1, EEF2, OTUD4, EPHA6, MAF1, ASAP3, DLAT, SLC8A2, PLCXD1, RLN1, SREK1, MFAP3,
SPAG4, NOD1, PPHLN1, HAUS4, MTHFD1, ARFGAP1, PRKD1, PRDM15, FRAT1, GNA13, FBF1, LYSMD2, CD247, PIAS1, KCNA5, SORD, IFNE, ADAMTS4, DTD1, ADGRG1, FBXL20, GNAI1, MREG, NFKBID, DAZAP1,
PRR12, SERTAD3, DPP4, IKBKE, PNLDC1, ARID5A, PELI3, CAMK1D, HTR6, NDEL1, CLVS1, RTN4RL1, ASXL3, TBC1D13, GASK1A, XTBD1, LRRC23, SOX14, EXD1, ENTPD5, ARHGAP19, TBC1D10B, APOE, NUP37, SRD5A2,
OR6X1, MC4R, KIAA0319L, ETV5, IL25, DSN1, EEA1, CMKLR2, MIR93, THAP11, THSD7A, CDC123, HACL2, FAM234A, DGKE, MESD, SDAD1, RTN4IP1, SELENOH, RNF181, NDUFC1, SLC43A3, KLHDC2, PON3, NRAS,
SNX2, AP2A1, GLB1L, PNPLA7, RSPH1, CCDC74A, SRF, DTNBP1, USF3, LRRC27, LAMP5, SLC25A17, CCDC159, BEAN1, SP2, AFG2B, LCORL, LINGO3, NDUFB5, BRD7, CAMK2N2, PTPN9, TNFRSF10B, SCD, SNORA26,
HINT1, LGALS2, ENO3, METTL13, SLC4A2, IRX5, APRT, PLSCR3, MTNAP1, CIAO3, TMEM54, B2M, NOL3, CAPNS1, ATXN10, TBC1D8, H2BC12, CA7, ATP5IF1, KIAA0040, NR4A1, MECR, FAM149B1, IGSF21, CHSY1,
PDHX, PPA2, KIF26A, FBXW8, ABHD6, SCARB2, RELB, GJB4, GSTP1, DKK3, COL2A1, MCTP1, RAB40C, RAMP1, CCDC182, ATP5F1A, OGFOD2, TNNC2, SYS1, STARD3, AVP, CHIC2, BMPR1B, MGST3, ASCL5,
TBP, NUDT17, PCNA, SLFN12, MOS, EPHB3, MYCBPAP, ANK2, CPOX, SOST, PGM1, AGL, CPED1, FLAD1, ARHGEF40, ARHGDIG, RPL35, RAD50, ADGRL1, GTF2A1, THBS2, IER3, NIPAL3, LAMC2, PIK3R5,
BCL9, AKAP1, MYRFL, DNAH11, SHB, CALCOCO1, NAGS, MRPL17, SLC12A7, PRR14L, HEATR5A, HERC3, IL27RA, NPM3, SMG8, CCAR1, DZIP3, ENAH, TMEM18, RALBP1, SORCS3, RAB27A, EIF2AK4, ADCK2, CPSF1,
KIAA1549, SEMA3E, BTBD10, PDLIM4, TEX38, RCN2, CYBA, ARFGEF2, GPS2, HSPE1, PPP4R2, SNORD73B, CHDH, OGFRL1, MOV10, GNPDA1, FABP7, C12orf42, HS3ST1, BMS1, SLC25A10, CYP11B1, NKX6-2, NELL1, CDCA7,
REC114, SLCO5A1, ABHD17A, GAST, MAPK11, GALNT14, MPP2, RNF41, SNORD111, ELL, DPT, KRTAP2-4, CDA, FFAR4, PYURF, CABCOCO1, ADCY1, TBXA2R, PEX5L, SP9, DDX1, MIR615, SH3YL1, SLC50A1, FAM117A,
NOS1AP, FIGNL1, TFB1M, SLCO4C1, GPBAR1, ATP6V1G2, CDR2, TMEM71, GABRD, PLEKHM1, PCDH9, PRSS27, SSTR4, PPP2R2C, STRIP2, INSYN2A, RPL30, NPY5R, NKX2-8, FUT9, SLURP1, CCDC6, PDXK, DNAJC25, AAR2,
DAPK3, CD47, NKX2-1, KL, SPARCL1, FAM234B, LYSMD4, KLHL32, MSI2, NGDN, SNORA78, OGFR, PDZRN4, NAMPT, KLRG1, PUF60, SHISA8, LMAN1L, DNAJC17, EBAG9, KRTAP3-1, TBC1D7, ADAM9, PTGFRN, BTBD19,
LINGO1, STARD5, CCDC25, MKNK2, RPS3, GTF2E1, SLTM, ODF2, PRDX6, NUP42, MAP2K3, MIR671, RANBP17, FBXO31, TCIRG1, ARHGEF10, EPB41L4A, RNF182, CCHCR1, TLX3, GPAT3, BTC, MX1, SRGAP1, PPP2R3C,
PTPDC1, ELAC2, OSBP2, RFX6, CEND1, PPP1R3E, FAM163A, SRRM1, PDE1A, MAPK4, EBF4, NXPH4, ANAPC16, TCF3, METTL21A, CDH4, PRDX2, PHB2, KREMEN1, HEMK1, ADAMTSL3, TIMM9, GRIN1, PAPSS2, TDRD1,
GSC, DLK2, CD14, HMMR, DTWD1, SLC22A17, ATXN2, AMIGO2, DMWD, MARCHF3, RXRG, DUSP10, RAP2A, GMIP, REV1, ATAD2, KATNB1, APH1B, MOB3C, ARHGEF18, SAPCD2, RBMX2, BMI1, IGHMBP2, SMIM22,
EPHA7, ANGPTL6, CCKBR, ADAMTS2, KLHDC8B, PCDH15, MSI1, COLGALT1, ABCG1, CBLB, FAM180A, SH3PXD2A, GPX8, MAVS, LDHB, PKIB, NOM1, PRPF3, NHP2, KLHL10, MED31, SLC9A9, MIR499A, MYOM1, KLHL2,
GTF2F2, LIPE, OSBPL7, DOP1B, TGM2, BHLHE41, ACOT13, HJURP, MARCHF9, AZIN1, PGAP6, PPP2R2A, CD276, PCLAF, DHRS1, CCDC61, PYGL, CERS1, PAM, MLH1, GPX1, CTTNBP2NL, GATD1, CDC37L1, GOLGA5,
EIF4E2, NDUFS8, MGAT1, SMIM7, NSUN3, APP, KAT2A, SOX9, CHST14, SNORA47, EDF1, JAK3, NFKBIZ, SBF1, OXTR, CHAF1A, TEAD3, PCSK5, TDRP, LDB2, CDH6, TWNK, METTL6, CCT5, TMEM205,
MLPH, HFM1, MRPS18B, CHAF1B, SEPHS2, CCKAR, RETREG2, NRARP, LDHD, ABCB6, CPT1B, SNX32, TBCE, SEMA4G, KLHL41, HTR2A, RAD9A, OSBPL8, PPP1R12C, NOX4, ME2, PADI2, LHX1, FANCD2, AKR1B10,
BABAM1, GRK5, PKHD1L1, SNORA65, SATB2, ONECUT1, CCDC142, MOGS, CIDEA, ARSJ, CYP4F3, PLEKHH1, TMEM129, MLST8, JPH2, LRRC55, CIRBP, C16orf54, MARS1, H2BC21, GFOD1, ARHGAP12, AFG2A, CLPP, BAX,
GNL3, MIR432, E2F2, C5orf15, SH2D5, STARD4, C2CD4C, GP1BB, PCDHAC1, ANP32E, TMEM120B, CST3, COQ4, BANP, PIH1D2, PIH1D1, MINAR1, CPNE2, KDM3A, PMP22, PHF21B, CISD1, F2RL2, FNDC11, LENG9,
MIR324, PTK2, FGF3, FLRT3, RGS14, TAFAZZIN, AIF1L, SALL1, LOXL4, COA8, ESPN, MAB21L4, POLR2G, MARCHF7, RAB27B, ADAP2, ADH1A, IDH3B, S100A16, ANKHD1, MAFB, SLC4A11, GRK6, PPCDC, ATF1,
PKDCC, SLC61A1, KLF12, PARPBP, PSEN2, AQR, DCLK1, TMEM165, CEP170B, PRKCA, LZTS2, CCDC162P, PRKCZ, GCN1, FBXO32, MCTS2, GOLGA3, SPRY4, SOS1, THBS1, FTSJ1, COPRS, DMRT2, GDAP2, PSTK,
MMP24, TLR3, LHFPL7, CISH, CPT1C, MED9, ITM2C, PSMB10, BRAT1, PRC1, KANK2, G0S2, PRIMPOL, CARD10, MCL1, LRRN3, TACR2, NABP2, PTPRB, LYG2, MED28, MTRF1, PROCR, FZD3, MASTL,
EEIG1, LRBA, NOTCH1, KCNH2, PLPP5, AHRR, OXT, CENPI, SLC38A1, ST6GALNAC3, IKZF5, PCSK7, NUP210, LDLRAP1, GIT1, GPR151, ADAM18, PDE1C, RDM1, CLPTM1, GPX4, RAI1, NIF3L1, RASGRP1, PLP2,
SLC12A1, SLC25A46, SYNDIG1, SERINC3, SLC25A13, TEFM, MYO7A, SLC17A5, CCNQP1, LIN7B, MTUS1, STC1, NFKBIL1, DRC4, NANS, ROR2, IVNS1ABP, PHKG2, JAM2, GAL3ST1, C12orf56, PLA2G7, NKAIN4, BUB1B, SCAMP2,
MIR181D, STAR, KEAP1, CCDC66, NR2F2, RMRP, ESR1, ICA1L, ETV6, CIAO2B, PEX10, CCNF, DLEU7, PTCH1, DERL1, PALMD, E2F1, THAP4, PRR14, TCF19, C19orf18, MTERF2, PHOX2B, TBCC, GNPTAB,
CNN3, PGLS, AIMP2, NPHP1, TDRD5, SMCR8, ELOA, FKBP1A, IL4I1, HOXC11, PET100, SPR, SLC27A4, CDK5RAP3, RAB5A, MFSD11, NPL, MKKS, SLC8A1, AK2, SPACA6, SAMM50, PPP2R5A, H4C14, NUP98,
KIF14, PAK4, ADGRL4, PAK6, NEMF, GCC1, MFSD6, BANF1, AADAT, PCED1B, FAAP24, TMEM214, NMBR, COL25A1, GPR155, PIP4K2A, NFE2L2, BAIAP2L1, PES1, TIMP3, PCDH17, GALC, PLXDC1, GEMIN7, FGF2,
LSAMP, NT5C2, TNFRSF19, FGF16, ADGRL2, MAP2K5, RAB11FIP1, SESN1, BPNT1, DOCK1, GPD1, KCNJ3, CMC2, GARS1, CRPPA, GCLM, TMEM45B, PACC1, SLC7A10, SNORD83B, RPP38, SMC5, GPR85, METTL22, KDM2B,
PLPBP, ARMC2, CDCA5, NDUFB10, CCDC15, NACC1, SNRPD3, FRS2, DBNL, GATA3, ARHGAP10, MIR345, HMGN2, STPG1, DHX33, DNAI2, ATP6V0E1, CAMLG, ARPC3, SPTB, IKZF2, B3GALT6, TSLIG2, EFEMP1, CCDC107,
RPA1, PTRH2, EBF2, MRPS10, CDK14, EOGT, ITFG1, QTGAL, FAM216A, DGCR6, NEDD4L, MYO1E, IKBKG, SPRING1, RNF149, APBB1, TMEM37, RER1, PRUNE2, RSPH9, LIAS, EVA1B, PLCD1, EMC8, SIL1,
NDUFA12, HNRNPLL, DDI2, CHMP1A, TNK2, ANKRD33B, SUMF1, PRKCD, SOX6, NHS, MPIG6B, CLK3, PABPC4L, CDKN2B, ATP2B4, SBDS, SACK1F, AZIN2, EDC3, PCYT1A, BECN1, ITGB5, SAP30BP, RABGAP1L, COG2,
PDLIM3, HMGB1, ALPK3, PDP2, KLHL36, RCSD1, ERMP1, GMPR, IL7R, LTV1, PSTPIP1, LEF1, KCNH5, FASN, RCAN2, LRP2BP, CCDC88C, CASP12, BCL3, GRN, AUH, GPATCH2L, ABHD4, PDCD2L, MMAB,
DEF6, ARF4, PRPF18, NHERF1, SLITRK4, CAMK2B, SUFU, SOX4, POP4, APBA1, PTPRM, FIGN, AK1, PDIA2, DNAJB14, PRMT1, HDIP1, AP1S1, PNISR, HEXIM1, CYB5R3, ACBD6, PRAG1, FAM221B, CHCHD6,
PPP6C, TCEANC, CSRP2, MIR21, CAPN8, C4orf36, ARL1, MIER3, CUTA, HADHB, FZD9, MPI, ANAPC4, PHB1, RAB11FIP3, SH2B1, PNCK, DIXDC1, SOX18, AGBL5, GTF2I, CIBAR2, CACTIN, IFI16, DDX55,
SHROOM3, FGF17, FHIT, GUCY1A2, DMRTA2, PNPLA2, PRDX3, ANGPTL2, RBM39, PTHLH, NEUROG1, BRINP2, DIAPH1, ABCB10, RXYLT1, EN1, SH3BGRL2, PLEKHN1, KIAA0825, CDIN1, RPL28, GPSM2, SLC4A10, TMCO4, MIR484,
MAT2B, SLC18A3, BRICD5, MPV17L2, DCAF12, POLR1D, SNCAIP, CXCL10, GRIFIN, APBB2, SLC22A23, HMGN5, SALL4, KDELR2, NUDT19, MIR760, CALM3, ADORA3, PLCXD2, PLD6, NAA30, CDT1, DYNC1I1, LYSMD1, SMOC2,
FGF23, SHCBP1L, PXYLP1, DEGS2, MAP3K12, TLE4, BDKRB2, PSTPIP2, EIF5A2, FAM135A, PARVA, ARID3B, KIF6, APBB1IP, LRRN2, NKX3-1, RHOB, MAP4K4, PXN, MAFK, GPD1L, ARMC1, GABARAPL1, PROX1, SLCO3A1,
FBXL4, LIPT1, SLC2A10, SERPINA11, LMNTD2, SLC49A3, SRPX2, NFATC2, ALKBH3, SLC38A8, ALDH6A1, TECR, FBXW2, CTSB, PKP1, LMX1B, SLC16A12, CACNB3, H2AC13, NCOA1, RPP25, SNX19, NODAL, IGDCC4, SPINK13,
CEPT1, SPATA20, ANKEF1, GPSM3, DKK2, FRK, HNRNPA0, IFI44L, TMEM9B, SNX22, MOK, ENO4, FERMT1, GALNT3, AHCTF1, RSAD2, CHMP4B, PIAS3, NOL12, HEBP2, SPINT1, MPP1, HHATL, SOSTDC1, METTL1,
GCGR, H2AJ, PCYOX1, MCFD2, DDX43, BLOC1S3, DMBX1, HGH1, C10orf62, ROGDI, EXOSC6, COBLL1, SLITRK1, PRR16, DLX2, ANKLE1, NKPD1, ARPC1B, SNORD68, MRPS28, TMEM121B, CMC1, PLA2G12A, DPM3, ALG9,
CRTC3, OOSP1, ATG4D, CABYR, LFNG, PREX1, AICDA, LRRFIP2, MIR99B, KANK3, KANK1, B3GNT8, ADAMTS3, SEMA4B, PIPOX, DNMT3B, DNAJC19, POLR2H, ARPC5, KIF18A, EPM2A, POLQ, HOOK2, MMP25, GALNTL6,
RIBC2, GCLC, GAA, RGS3, MTCL3, ID1, ATG3, TBC1D17, DTL, LDHC, ATP5MC2, MANSC1, MSANTD3, TCP1, LRRC8E, SNCA, SMAP1, GNAI3, CNOT9, RALY, CACNG4, MTMR3, SCCPDH, COX17, KPNB1,
RTN3, LAPTM4B, TADA2B, ASAH2, AHR, EIF5A, TEK, DNAH1, RASD1, PIBF1, CALCB, DDX23, LSM14A, QRSL1, SLC30A10, GSTO1, DDIAS, CD83, MIR370, DNLZ, PANK4, PRTG, RPL9, TAF12, CRYM,
KBTBD8, ALX4, RNF220, AARS2, CRB3, CDKN1B, TAF7, EPHA8, PTPRA, SHD, LEKR1, ID3, ETNK1, TCTA, MRPL50, GCC2, LYRM2, SPINDOC, PLAU, IL4R, SHISA2, GPR137, ONECUT2, ACTN3, PLEK2,
RAB5C, ACSL6, SORBS3, CBX2, HDAC2, PPP4R3B, POLR2J, ARSK, MLX, CLPX, PDCL, MYLK, TNIP2, PRRX1, GNE, CNBD2, GRIA1, PDZD7, SRRD, PLCB1, MCU, MRPS14, CANX, NEDD4, DNAJC6,
PIK3R2, GPR176, SEC23A, TLR2, FAM89A, PIP4P1, PLCB4, NFYA, SLC26A1, GPR68, MALSU1, PLA2R1, RALGPS2, CCT4, HSPA2, ADAM33, SLC41A1, MSH3, NEFH, ERICH6, MIEF2, GSTO2, AMZ2, TIAM1, THNSL2,
SLC27A3, MTHFR, ARHGEF2, ASCL4, THTPA, IRS4, DPP9, H2BC15, RDH11, ECE2, FAP, SLC35B2, DHRS4, IRF5, C22orf23, DMRT1, RCCD1, CENPO, RING1, MYORG, SNORD104, RASGRF2, ACTN1, TMEM221, TKT,
PXMP4, HOXD9, FYCO1, CDH18, ATPSCKMT, MIR100, TEX261, B3GNT2, RABGEF1, PRDM12, SRSF10, LIF, RGS17, BHLHA9, SEC22B, COX7A1, SLC26A7, CD6, NECTIN3, IFT25, H4C2, DHCR24, EVL, SYDE1, ISG20,
PHF13, METTL26, FBXO25, RPL6, HTR2B, ATP7A, DNPH1, CLIC4, ASCL2, MOXD1, MFAP5, PSENEN, DOHH, DPF1, RPL41, SERPINB1, RFC2, HAS2, FGF4, RAD9B, LPL, RASAL2, EFCC1, TAP2, PORCN
